connective tissue benign neoplasm
Homo sapiens, DISEASES (Jensen lab), knowledge channel; confidence from 1 to 5

A musculoskeletal system benign neoplasm that is located in connective tissue.

Identifier: DOID:0060123
Synonyms: mesenchymal tissue neoplasm; neoplasm of soft tissue; neoplasm of soft tissues; soft tissue benign neoplasm; tumor of the soft tissue
Parent terms: is a musculoskeletal system benign neoplasm; is a Connective Tissue Neoplasms
Child terms with annotated genes: bone benign neoplasm (2); desmoid tumor (2)

Genes annotated directly (3):
- CTNNB1 (catenin beta 1): confidence 5, MedlinePlus
- ODAM (odontogenic, ameloblast associated): confidence 4, AmyCo
- APC (APC regulator of Wnt signaling pathway): confidence 5, MedlinePlus

Further genes annotated to more specific terms (1):
- VHL (von Hippel-Lindau tumor suppressor)
